Regulator: mmu-miR-341-3p
Species: Mus musculus
Database: RegNetwork

Targets (22):
Dazap2, Itgb1bp2, Ddx49, Slc32a1, Smap1, Dctd, En1, Map2k6, Smim10l2a, Etv3, Zfp407, Med12l, Klhl5, Rab5c, Dema1, Galnt16, Nebl, Ltb, Rtl3, Piga, Grb10, Chchd5
